# UGAACUG

Organism: Homo sapiens
Source: miEAA, miRBase Seed family mature

microRNAs (1):
- hsa-miR-203b-3p
